Organism: Dictyostelium discoideum
Source: Gene Ontology annotations
Aspect: molecular function
Evidence codes: IEA electronic annotation

Genes annotated directly: enables, IEA (5):
- DDB_G0279717
- DDB_G0283087
- DDB_G0291344
- DDB_G0285555 (hypothetical protein)
- DDB_G0276969 (hypothetical protein)

GO term: carboxylesterase activity
Catalysis of the reaction: a carboxylic ester + H2O = a carboxylate + an alcohol + H+.
Identifier: GO:0106435
Parent terms: is a carboxylic ester hydrolase activity
